# cardiac muscle cell myoblast differentiation

Organism: Gallus gallus
Source: Gene Ontology annotations
Aspect: biological process
Evidence codes: IEA electronic annotation

The process in which a relatively unspecialized cell acquires specialized features of a cardiac myoblast. A cardiac myoblast is a precursor cell that has been committed to a cardiac muscle cell fate but retains the ability to divide and proliferate throughout life.

Genes annotated directly: involved in, IEA (9):
GREM1, MYOCD, NOTCH1, NRG1, RBPJ, REST, SRF, TBX2, TBXT

Identifier: GO:0060379
Synonyms: myocardial precursor cell differentiation
Parent terms: is a cardioblast differentiation; is a myoblast differentiation
